Gene set: LEFLUNOMIDE
Species: Homo sapiens
Database: Harmonizome dataset DGIdb Drug Targets 2026
Description: A monocarboxylic acid amide obtained by formal condensation of the carboxy group of 5-methyl-1,2-oxazole-4-carboxylic acid with the anilino group of 4-(trifluoromethyl)aniline. The prodrug of teriflunomide. (Chemical Entities of Biological Interest Ontology, CHEBI_6402)
Link: https://dgidb.org/results?searchType=drug&searchTerms=LEFLUNOMIDE
Set type: drug
Association: protein-drug associations by data aggregation and curation
Measurement: association by data aggregation

Genes (14):
- CYB5A (cytochrome b5 type A)
- PON1 (paraoxonase 1)
- DHODH (dihydroorotate dehydrogenase (quinone))
- MMP1 (matrix metallopeptidase 1)
- CXCL8 (C-X-C motif chemokine ligand 8)
- ESR1 (estrogen receptor 1)
- SMN2 (survival of motor neuron 2, centromeric)
- SMN1 (survival of motor neuron 1, telomeric)
- RAB9A (RAB9A, member RAS oncogene family)
- HTT (huntingtin)
- ATAD5 (ATPase family AAA domain containing 5)
- CYP1A2 (cytochrome P450 family 1 subfamily A member 2)
- NFE2L2 (NFE2 like bZIP transcription factor 2)
- CYP3A4 (cytochrome P450 family 3 subfamily A member 4)
